Organism: Macaca mulatta
Source: Gene Ontology annotations
Aspect: biological process
Evidence codes: IEA electronic annotation

Genes annotated directly (1):
- TMEM9 (transmembrane protein 9): involved in, IEA

Further genes annotated to more specific terms (8):
- DMXL1 (Dmx like 1)
- VMA12
- ALDOB (aldolase, fructose-bisphosphate B)
- TM9SF4 (transmembrane 9 superfamily member 4)
- VMA21
- VMA22
- DMXL2 (Dmx like 2)
- ATP6V1B1 (ATPase H+ transporting V1 subunit B1)

GO term: proton-transporting V-type ATPase complex assembly
The aggregation, arrangement and bonding together of a proton-transporting V-type ATPase complex, proton-transporting two-sector ATPase complex that couples ATP hydrolysis to the transport of protons across a concentration gradient.
Identifier: GO:0070070
Parent terms: is a proton-transporting two-sector ATPase complex assembly
Child terms with annotated genes: vacuolar proton-transporting V-type ATPase complex assembly (8)
